# AZD2932

Organism: Homo sapiens
Source: Probes & Drugs

Targets (7):
- CSF1R (colony stimulating factor 1 receptor): biochemical pActivity 7.0; cellular pActivity 7.0
- CYP2C9 (cytochrome P450 family 2 subfamily C member 9): biochemical pActivity 5.1
- FLT3 (fms related receptor tyrosine kinase 3): biochemical pActivity 8.15; cellular pActivity 8.15
- FLT4 (fms related receptor tyrosine kinase 4): cellular pActivity 8.1
- KDR (kinase insert domain receptor): biochemical pActivity 8.1; cellular pActivity 7.03
- KIT (KIT proto-oncogene, receptor tyrosine kinase): cellular pActivity 7.92
- PDGFRB (platelet derived growth factor receptor beta): biochemical pActivity 8.4; cellular pActivity 8.4
